erythrokeratodermia variabilis et progressiva 3
Homo sapiens, Rat Genome Database disease ontology annotations

An erythrokeratodermia variabilis that is characterized by normal skin at birth but develop hyperpigmentation and scaling at sites of friction in childhood, with progression to near-confluent corrugated hyperkeratosis, palmoplantar keratoderma, and transient figurate erythema and that has material basis in heterozygous mutation in the gene encoding connexin-43 (GJA1) on chromosome 6q22.

Identifier: DOID:0080249
Synonyms: MIM:617525
Parent terms: is a erythrokeratodermia variabilis; is a autosomal dominant disease
Evidence codes: IAGP association of genotype and phenotype

Genes annotated directly (1):
- GJA1 (gap junction protein alpha 1): IAGP from OMIM; IAGP from ClinVar PMID:11470490; IAGP from ClinVar PMID:12457340; 2 more
